Organism: Homo sapiens
Source: LncTarD

Positively regulated targets (1):
- HK2 (hexokinase 2): Pre-eclampsia, ceRNA(miR-6887-3p), cell proliferation(+);cell differentiation(+); PMID 29440331

Regulator (lncRNA or gene): HK2P1 (hexokinase 2 pseudogene 1)
